Organism: Mus musculus
Source: Enrichr library MGI Mammalian Phenotype 2017
Set type: genes associated with a phenotype

Genes (29):
- Batf3 (basic leucine zipper transcription factor, ATF-like 3)
- Cd226 (CD226 antigen)
- Cd3g (CD3 antigen, gamma polypeptide)
- Cd7 (CD7 antigen)
- Chrm1 (cholinergic receptor, muscarinic 1, CNS)
- Elf4 (E74 like ETS transcription factor 4)
- Fasl (Fas ligand)
- Gzma (granzyme A)
- Il2 (interleukin 2)
- Il21r (interleukin 21 receptor)
- Il6 (interleukin 6)
- Inpp5d (inositol polyphosphate-5-phosphatase D)
- Itgal (integrin alpha L)
- Lck (lck proto-oncogene, Src family tyrosine kinase)
- Lyst (lysosomal trafficking regulator)
- Mbtps1 (membrane-bound transcription factor peptidase, site 1)
- Pik3cg (phosphatidylinositol-4,5-bisphosphate 3-kinase catalytic subunit gamma)
- Pnliprp2 (pancreatic lipase-related protein 2)
- Pnp (purine-nucleoside phosphorylase)
- Psme2 (proteasome (prosome, macropain) activator subunit 2 (PA28 beta))
- Ptprc (protein tyrosine phosphatase receptor type C)
- Rab27a (RAB27A, member RAS oncogene family)
- Rel (Rel proto-oncogene, NFKB subunit)
- Serpinb9 (serine (or cysteine) peptidase inhibitor, clade B, member 9)
- Stx11 (syntaxin 11)
- Tap1 (transporter 1, ATP-binding cassette, sub-family B (MDR/TAP))
- Tapbp (TAP binding protein)
- Tox (thymocyte selection-associated high mobility group box)
- Xcl1 (chemokine (C motif) ligand 1)

Set: MP:0005079 decreased cytotoxic T cell cytolysis
